GO term: secretory granule organization
Species: Mus musculus
Database: Gene Ontology annotations
Description: A process that is carried out at the cellular level which results in the assembly, arrangement of constituent parts, or disassembly of a secretory granule. A secretory granule is a small subcellular vesicle, surrounded by a membrane, that is formed from the Golgi apparatus and contains a highly concentrated protein destined for secretion.
Identifier: GO:0033363
Synonyms: secretory granule organisation
Parent terms: is a vesicle organization; part of endomembrane system organization
Child terms with annotated genes: acrosome assembly (49); mast cell secretory granule organization (2); T cell secretory granule organization (1); platelet dense granule organization (23); secretory granule maturation (4); platelet alpha granule organization (3)
Aspect: biological process
Evidence codes: IEA electronic annotation; IMP mutant phenotype; ISO sequence orthology

Genes annotated directly (5):
- Creb1 (cAMP responsive element binding protein 1): acts upstream of or within, IMP (occurs in pulmonary alveolar type 2 cell; occurs in left lung epithelium) PMID:21408140; IMP (occurs in pulmonary alveolar type 2 cell; occurs in right lung epithelium) PMID:21408140
- Aqp1 (aquaporin 1): acts upstream of or within, IMP PMID:18511498
- Serpine2 (serine (or cysteine) peptidase inhibitor, clade E, member 2): acts upstream of or within, IMP PMID:16319172; ISO | involved in, ISO; IEA
- Mta1 (metastasis associated 1): involved in, ISO
- Kcne1 (potassium voltage-gated channel, Isk-related subfamily, member 1): involved in, IMP PMID:11889581

Further genes annotated to more specific terms (81):
Abca1, Acrbp, Actl7a, Actl9, Agfg1, Agfg2, Ap1b1, Ap1g1, Ap1m1, Ap1s1, Ap1s2, Ap1s3, Ap3b1, Ap3d1, Ap3m1, Ap3s1, Ap3s2, AU040320, Baiap3, Bloc1s3, Bloc1s6, Ccdc136, Ccdc28a, Ccdc38, Ccdc42,
Cep70, Cep78, Cfap65, Chn2, Cylc1, Cylc2, Dcaf17, Dtnbp1, Eqtn, Fam209, Fsip1, Garin1a, Garin1b, Garin3, Hid1, Hps1, Hps3, Hps4, Hps5, Hps6, Izumo3, Lyst, Mfsd6l, Mycbpap, Nbeal2,
Nectin2, Pafah1b1, Pdcl2, Pfn4, Pla2g3, Pln, Poc1b, Rab1a, Rab38, Rfx2, Sec23ip, Slc35d3, Slc72a1, Slc9a8, Snx19, Sox30, Spaca1, Spink2, Sppl2c, Srgn, Syt4, Tbc1d20, Tbpl1, Tmf1, Tmprss12,
Unc13d, Vps13b, Vps33b, Zfp385a, Zpbp, Zpbp2
